Organism: Xenopus tropicalis
Source: Gene Ontology annotations
Aspect: molecular function
Evidence codes: IBA biological aspect of ancestor

Genes annotated directly (1):
- trmo: enables, IBA

GO term: tRNA (L-threonylcarbamoyladenosine(37)-C2) methyltransferase activity
Catalysis of the reaction: S-adenosyl-L-methionine + tRNA containing N6-threonylcarbamoyladenosine at position 37 = S-adenosyl-L-homocysteine + tRNA containing N6-methylthreonylcarbamoyladenosine at position 37.
Identifier: GO:0089715
Synonyms: tRNA (L-threonylcarbamoyladenosine(37)-C(2)) methyltransferase activity; tRNA (L-threonylcarbamoyladenosine37-C2-) methyltransferase activity; tRNA m6t6A37 methyltransferase activity
Parent terms: is a tRNA (adenine) methyltransferase activity
